Episoriculus macrurus: curated Gene Ontology annotations
Source: UniProt-GOA
Evidence codes: ISS sequence or structural similarity

mitochondrial inner membrane (cellular component, GO:0005743)
- MT-CYB (Cytochrome b): located in, ISS
